PD185774
Homo sapiens, Probes & Drugs

Targets (4):
- CCKAR (cholecystokinin A receptor): cellular pActivity 5.16
- CCKBR (cholecystokinin B receptor): cellular pActivity 5.11
- OPRD1 (opioid receptor delta 1): biochemical pActivity 7.92; cellular pActivity 8.15
- OPRM1 (opioid receptor mu 1): biochemical pActivity 7.03; cellular pActivity 7.34
